GO term: positive regulation of natural killer cell cytokine production
Species: Rattus norvegicus
Database: Gene Ontology annotations
Description: Any process that activates or increases the frequency, rate, or extent of natural killer cell cytokine production.
Identifier: GO:0002729
Synonyms: positive regulation of NK cell cytokine production; up regulation of natural killer cell cytokine production; up-regulation of natural killer cell cytokine production; upregulation of natural killer cell cytokine production
Parent terms: is a positive regulation of natural killer cell mediated immunity; is a positive regulation of cytokine production involved in immune response; is a regulation of natural killer cell cytokine production
Regulates: positively regulates natural killer cell cytokine production
Aspect: biological process
Evidence codes: IEA electronic annotation; IMP mutant phenotype; ISO sequence orthology

Genes annotated directly (4):
- Cd160 (CD160 molecule): involved in, IEA; ISO
- Cd226 (CD226 molecule): acts upstream of or within, ISO | involved in, IEA
- Gimap5 (GTPase, IMAP family member 5): involved in, IMP PMID:15100275
- Il21 (interleukin 21): acts upstream of or within, ISO

Genes annotated directly: involved in, ISO (4):
Clnk, RT1-A2, RT1-CE5, RT1-M3-1
